Relations of Homo sapiens PAX4 in curated interaction databases, through Pathway Commons

PAX4 interacts with AURKA (BioGRID) [PMID 28218735]; CABP5 (BioGRID) [PMID 32296183]; EIF4A3 (BioGRID) [PMID 32296183]; FBXO2 (BioGRID) [PMID 32296183]; FLNC (IntAct/BioGRID) [PMID 28514442]; GMCL1 (BioGRID) [PMID 25416956, 25910212, 32296183]; HNRNPU (IntAct/BioGRID) [PMID 30021884]; NAIF1 (BioGRID) [PMID 32296183]; NECAB1 (BioGRID) [PMID 32296183]; NFYC (BioGRID) [PMID 32296183]; NME7 (BioGRID) [PMID 32296183]; NRXN3 (BioGRID) [PMID 32296183]; NTM (BioGRID) [PMID 32296183]; NUTF2 (BioGRID) [PMID 32296183]; PITRM1 (BioGRID) [PMID 33961781]; PSMC1 (BioGRID) [PMID 32296183]; UBL5 (BioGRID) [PMID 32296183].